fatty acid transport
Macaca mulatta, Gene Ontology annotations

The directed movement of fatty acids into, out of or within a cell, or between cells, by means of some agent such as a transporter or pore. Fatty acids are aliphatic monocarboxylic acids liberated from naturally occurring fats and oils by hydrolysis.

Identifier: GO:0015908
Parent terms: is a lipid transport; is a monocarboxylic acid transport
Child terms with annotated genes: medium-chain fatty acid transport (2); prostaglandin transport (10); long-chain fatty acid transport (44); short-chain fatty acid transport (2); fatty acid transmembrane transport (11)
Aspect: biological process
Evidence codes: IBA biological aspect of ancestor; IEA electronic annotation

Genes annotated directly (1):
- MFSD2A (MFSD2 lysolipid transporter A, lysophospholipid): involved in, IBA; IEA

Genes annotated directly: involved in, IEA (14):
- ACSL1 (acyl-CoA synthetase long chain family member 1)
- CD36 (CD36 molecule)
- FABP1 (fatty acid binding protein 1)
- GOT2 (glutamic-oxaloacetic transaminase 2)
- LYN (LYN proto-oncogene, Src family tyrosine kinase)
- LYPLA1 (lysophospholipase 1)
- PPARD (peroxisome proliferator activated receptor delta)
- SLC25A17 (solute carrier family 25 member 17)
- SLC27A1 (solute carrier family 27 member 1)
- SLC27A2 (solute carrier family 27 member 2)
- SLC27A3 (solute carrier family 27 member 3)
- SLC27A4 (solute carrier family 27 member 4)
- SLC27A5 (solute carrier family 27 member 5)
- SLC27A6 (solute carrier family 27 member 6)

Genes annotated directly: involved in, IBA (11):
- CRABP1 (cellular retinoic acid binding protein 1)
- CRABP2 (cellular retinoic acid binding protein 2)
- F6W7U4
- FABP12 (fatty acid binding protein 12)
- FABP2 (fatty acid binding protein 2)
- FABP4 (fatty acid binding protein 4)
- FABP5 (fatty acid binding protein 5)
- FABP6 (fatty acid binding protein 6)
- FABP7 (fatty acid binding protein 7)
- PMP2 (peripheral myelin protein 2)
- RBP2 (retinol binding protein 2)

Further genes annotated to more specific terms (45):
FABP3, BDKRB2, SLC5A8, PNPLA8, SLCO3A1, PLA2G12B, LOC717517, PLA2G2A, SLC22A1, FABP9, PLA2G1B, SLC22A2, PLA2G3, CPT1B, UCP2, PLA2G2C, NMUR2, PLA2G2F, SLC25A20, ABCD4, APOE, RPS6KB1, DRD4, ABCC4, PLA2G2E,
PLA2G12A, ABCD2, ABCD3, ABCD1, LEP, SLC22A7, SLC22A6, PROCA1, SLC2A1, PLA2G5, ACE, OC90, CPT2, SLCO2A1, SLC22A8, DRD3, PLA2G4A, NOS2, PLA2G2D, DRD2
